# MP_DECREASED_ENTEROCYTE_APOPTOSIS

Organism: Mus musculus
Source: MSigDB 2026.2.Mm, Mammalian Phenotype Ontology

reduction in the timing or the number of enterocytes undergoing programmed cell death

Members (11):
- Trp53 (transformation related protein 53)
- Tgfb3 (transforming growth factor, beta 3)
- Hprt1 (hypoxanthine phosphoribosyltransferase 1)
- Map3k8 (mitogen-activated protein kinase kinase kinase 8)
- Esr2 (estrogen receptor 2 (beta))
- Tgfb2 (transforming growth factor, beta 2)
- Dcc (DCC netrin 1 receptor)
- Muc2 (mucin 2)
- Atp5if1 (ATP synthase inhibitory factor subunit 1)
- Mir139 (microRNA 139)
- Sting1 (stimulator of interferon response cGAMP interactor 1)

Exact source: MP:0014234
